Organism: Drosophila melanogaster
Source: FlyBase gene groups

Members (3):
- Iml1 (Increased minichromosome loss 1)
- Nprl2 (Nitrogen permease regulator-like 2)
- Nprl3 (Nitrogen permease regulator-like 3)

Gene group: Gator1 complex (GAT1)
Identifier: FBgg0000533
Parent terms: subgroup of Gator complexes (SEA)
